Set: MKN-1
Species: Homo sapiens
Database: Harmonizome dataset Klijn et al., Nat. Biotechnol., 2015 Cell Line Gene Expression Profiles
Description: A immortal human stomach-derived cell line cell that has the characteristics: Potentially differentiatable to both direction of adenomatous and squamous epithelial cells. (Cell Line Ontology, CLO_0050804)
Set type: cell line
Association: gene-cell line associations by differential expression of gene across cell lines
Measurement: gene expression by RNA-seq

High expression (649):
SUPT6H CA5B TPPP TOGARAM2 TNFAIP1 PDCD2L CFAP157 PIERCE1 ACHE IPO8 ST6GALNAC6 TOR1B MYADM RASSF8 AQP1 CCDC91 INE2 MED21 PNLDC1 ZNF507 JPH3 LRFN3 FGFR1OP2 BLTP2 GAPVD1
ZFP41 NKIRAS2 FLOT2 USF2 NUDT19 TM7SF3 POLR2I TMED7-TICAM2 TNXB INTS13 IPPK EPPK1 SCN1B CRIP1 PRPF4 CAPNS1 HIVEP2 POLDIP2 ZNF707 SARM1 MUC12 PHF12 CSE1L MED10 ATG12
H19 SLC46A1 ERAL1 SDHAF1 ITPR2 ANKRD52 GPATCH1 ITPRIPL2 IFT20 KRAS STAU1 AP3S1 TPRG1L TMEM147 MOCS3 ERGIC2 LOC100130547 CRIP2 SPAG5 CCDC71L TTF1 TMED7 STX10 SPAG5-AS1 TRIP13
DHX8 GARRE1 ELOF1 ABCA1 RHPN2 ADGRE5 GRAMD1A UNC119 WDR88 CDK5 DDX11 PDCD5 LOC100506469 YWHAG DDX49 POLR1B RNF224 GPI ZNF623 SLC34A3 TBCB LRP3 PTPN1 THBS3 UBE2V1
ETFRF1 FAM227A SDF2 BRD3OS ZFP64 UBXN2A DPM1 VMA12 PROSER3 CYSRT1 MMP25 KCTD15 COMMD5 MYG1 U2AF1L4 FAM32A EXOSC4 PUF60 COX6B1 RIPK4 ZDHHC11B DPM2 COLGALT1 SNX21 ZNF565
NUP214 DDX11-AS1 SPTAN1 PEDS1-UBE2V1 KLHL42 CCNE1 ZNF599 EIF4G3 BOLA2 VIPAS39 WDR62 ASB6 RGS9BP DPH2 UBE3C SPATA2 UBA2 LIN37 ZBTB43 NFS1 WNT9A RNF20 C9orf78 AGO1 TMEM43
MAP7D2 URI1 BATF3 RPS26 TMEM250 PGBD3 IGFBP3 TAGLN2 KDM1A GNL3L DDX27 TXNRD2 MUC3B SURF2 EXOC3 CDC37 ERCC6 RARS1 DLX4 MAF1 NACAD ZDHHC11 SCRIB EIF4E2 AOPEP
FAAP24 MYBL2 PRKAG1 TTLL9 ZNF146 STK38L RPL13AP20 PSMD8 KMT2B LINC02878 MIR3656 ALKBH6 PSENEN DPF1 WTIP USP19 CAPZB SLC12A8 BCL7B PIGS ZNF792 MX2 SYT15 ANKRD27 TCP11L2
TBC1D13 STAT3 TMEM74B ZNFX1 RSPO1 MAP7D3 CD2BP2 IFT54 SNIP1 PURB MUC3A DAGLB HAUS8 NSD1 CDK9 DNAJB6 COX7A1 ZC3H3 UCK1 WDR83OS GDAP2 RPL23A NOL6 KDSR PRKAR2B
LY6E PEPD ZNF740 TECPR2 VANGL1 C19orf12 SFXN1 MIR937 NDUFA12 VAMP5 SULF2 HRH1 CTSZ IGFBP4 TEX10 SLC35E1 LETM1 PSME3 SMAD7 CDK20 SMU1 RBM42 ABCF2 TOR1A EFNB3
USE1 TIGD5 C1orf226 PPT2 ACER2 HAPLN3 DYNLRB1 FUBP3 AHNAK2 MAP3K7 PDRG1 LSM14A PDE8B ARK2N YY2 MAP3K2 REP15 TBC1D9 MSMP CEP89 GTF3C4 COL5A1 WDR83 SKI CD14
NT5C3B MRPS35 RYR1 SAMD15 CEP104 GSDMD FOXN3 ZNF30 XXYLT1 ZNF181 AHRR A4GALT HEG1 PRKACA LUZP1 CNKSR3 TNFSF9 LYRM7 GFM2 GDF11 SLC9A8 ZNF302 MIR4723 ULBP2 SOCS5
ABLIM2 AHSA1 HCCS RUNDC1 LINC00662 FANCI MFAP3 CLBA1 OTUD4 ARL10 PPP2CA BICD2 ASAP1 COL5A3 NATD1 CCDC85C MAPKAP1 WDCP PTTG1IP ISCA1 LIMS2 TRAPPC4 LRFN1 PWP2 BCAT1
MIR1181 LRRC47 RAB34 GID4 PPFIBP1 LOC100293044 NEURL1 AMZ1 NCBP1 S100A3 ARHGAP39 PTGES AQP11 KLF4 ASPNAT FBXL19 USP11 SOCS6 QSOX2 CCNB3 ZNF35 EIF3G TICAM2 PROSER2 HOMER1
ZNF529 ACVR2B-AS1 TOP2A IFT22 PSME4 NCKAP5L ZSWIM3 UBE2J2 HAUS5 CAMSAP1 NUP155 MRPL36 AHNAK PAFAH1B2 IMPDH1 YIF1B MARK3 URB1 PODXL DYRK1B CDC25B NACC1 PLTP CRISPLD2 CAMK1D
RCC1L ATXN7L3 SLC22A4 SLC45A4 LOC100507547 MTF1 PDCD6 LIAT1 NAA15 EBNA1BP2 ARMC2 OVOL3 TBCEL C1orf159 TTC1 UBE2Z MDH2 DNAI7 GATAD2A SAP130 CYP2U1 IFITM10 KIF3B GNG4 PNPLA8
DDX31 SPRED3 B3GNT7 ENTREP3 CSPG5 POP4 ANKRD42 PRKAA1 OSGIN2 PCLO UBAC1 SLC36A1 PPP1CB COMMD10 CFAP298 TLE1 GGN MOSPD1 NOL10 LHX4 SPEF1 HR ERBIN RNF25 SFMBT1
CHRAC1 AJM1 SGMS2 POMT1 EGR1 DROSHA TOP1MT SRGAP2B SMPDL3A TCEA2 PLAT KLHL5 TRUB2 NUB1 FARSA ACOT8 KXD1 ZNF815P ZNF791 AP1M1 DNAJB1 MMD WIPF2 JADE2 NADK2
RCOR1 PDE5A LOXL4 RPA2 TRAF3 HSPA4 HCN2 TOPORS PDLIM1 PYCARD-AS1 TMEM203 ZBTB5 UPF1 GLRX5 NBL1 P2RY11 ENTR1 REXO4 PSMF1 ASAP3 ATXN1 CLSPN RPS6KA3 RARRES1 CAVIN1
DNAJC14 ATRIP TRMT61A NOTCH2 CELSR2 NELFB LARP1 TLCD3B SLC4A11 CDC14B BCAS4 EXOC6B SMC2 PIGT GFPT2 SF3B6 ZNF696 JUND CEP41 IPO11 PRECSIT TNFRSF21 BEGAIN COL6A1 KRT80
OTULIN SLC25A46 VMA21 PLAC8 FXYD5 FBXW2 DPYSL3 ECPAS AUNIP EPHA4 TRAF4 DNAJC7 PPT2-EGFL8 C19orf33 TPX2 MICOS10-NBL1 SUMO3 PYCARD MAOA IDH3B TGFBR2 FBXO38 AGO2 SSBP1 FBXW9
UBE2C KAT6B ZNF217 SLC7A7 TMEM184C RB1CC1 MPP2 BCORL1 CHMP5 SSPN DCTN1-AS1 CLPTM1L MPRIP PRXL2B NLK ATG16L1 GNE AXIN1 DAPK1 NFE2 TMEM245 AGFG2 RASAL2 SYT12 SLC25A22
EZR FLNB-AS1 C19orf44 CD276 FER TAF13 ATXN2 SMKR1 ARHGEF4 CHML BRD9 TOMM5 MOB2 ANKIB1 RHEB KEAP1 PYCR3 LBH VSIR ANKRD13C AP1AR NLGN2 LUZP6 MTPN TMEM38A
SLC43A2 SLIRP TSR1 TMEM158 NKIRAS1 B4GALT5 THEM6 WDR70 ZNF440 ARFGEF2 RGP1 KRI1 TMEM127 ZNF317 ZBTB4 ZC3H14 NEDD9 FGFRL1 PLEKHA4 KRT18 MIR22 ZNF664-FAM101A ZSWIM1 PRPS2 ICOSLG
RBAKDN MYO1G CINP EXOSC3 PLK1 CDIPT TBC1D25 ZBTB35 C19orf53 KRT10-AS1 CFAP184 FEM1C PHF23 NFKBID RABGAP1 WFS1 SNORD42A CAMK2N2 KIAA1191 HARS2 PPIC POC5 LOC100129781 TFB2M TMEM167A
ERCC3 STX4 SLC25A14 NKD2 ZNF622 LOC284023 TRMT6 EXT1 PTRH1 CDON POFUT1 FBXO2 JMY FAM131B AGRN FSTL3 CNOT4 LCLAT1 SMARCA4 LOC100129033 NDFIP2 CLIP4 PLPPR2 FOS

Low expression (914):
MT-TM, MT-TD, DNAJC27, HSD17B8, TM2D3, MCEE, KATNBL1P6, JOSD1, CALM3, FAM149B1, PLEKHJ1, PIN4P1, NAIP, SUCO, TRPM7, SNORD50A, CCDC9, SEMA4G, ACTR10, CRYGS, C22orf39, SFXN4, SNORD19, PBLD, CCDC162P,
ETFBKMT, PEX39, EFCAB5, GMDS-DT, VARS2, CEP95, HDDC3, FAM219B, SCARNA15, CCDC57, AFMID, HCG25, SMIM45, H3-3B, CLUL1, ISCA2, CCDC32, DNAJC27-AS1, H4C16, LOC100507577, PRDX3, GNPTG, AMZ2P1, FRA10AC1, NPIPA1,
VRK3, SUPT7L, UQCC2, AGAP5, CILK1, ZNF544, DTD2, CHFR, ETNK1, ESR2, MYBPC3, SNORA4, DYNC2LI1, TAB1, METTL23, DPY19L1P1, CHKB, SERINC4, PUS10, AGBL3, DERA, CLEC4A, AKAP6, CHKB-DT, MSS51,
DYNLT2, NEU1, LOC100131564, VPS52, BABAM2-AS1, AKAP3, LOC100506713, BRICD5, LOC283693, DNAH17, DHRS7, SLC4A1AP, DEPP1, THUMPD2, SGSM3, MTMR4, SPCS2P4, CCNT2, NPIPB3, SCAPER, DNAH12, CDKN1B, LOC642361, MIR5047, BABAM2,
PRMT7, DHRS4-AS1, BNIPL, RPL19P12, SNORD1A, MAN2C1, ERN1, LINS1, POTEKP, LTC4S, DNAL4, SCAMP2, SCAND2P, CBY1, SIAH1, LIMK2, ZNF524, PIPSL, COX20, C17orf58, PIGF, C1QTNF3, COIL, KCNIP2-AS1, SNORD88C,
ANGPT2, LINC01311, MIR4647, NETO2, XBP1, CCDC121, ERG28, UQCC3, C12orf60, HNRNPU, SREBF2, CIAO3, BBS4, SNORD97, NADSYN1, RBKS, SLC35B2, UBE2Q2P1, SNRPA1, USP3-AS1, HTR2B, VCF1, ICE2, SRP68, DENND10,
SPIDR, ZNHIT6, MESD, MT-TQ, PCF11, AMDHD2, BFSP2, VCPKMT, AARS1, SENP7, NODAL, ENTPD6, GANC, UQCR10, SDR39U1, SNHG9, DUSP16, APPBP2, MIR616, LCT, GSTA4, NECAP1, TMEM179B, HEXA-AS1, TMEM260,
ACAD11, LRRC69, ATG16L2, ZNF513, TOP1P1, VIL1, MIR1227, TCF25, MAP4K5, PLAC8L1, NBPF8, SLC35E2B, RHBDD3, ALOX12, SNORA32, PTCHD3P1, ITGA10, MVD, POLR3A, MINDY1, LOC100128416, MIA-RAB4B, EIF4EBP3, TMEM80, SLC24A1,
UHRF2, GEMIN8, RAD51D, NUDT9, SNORD94, KRTCAP3, MAP3K7CL, ZNF580, KANSL1-AS1, ZNF263, CCDC7, PLEKHM1P1, RAB4B, SSR3, RPS27L, FAM227B, CHD2, BRD2, LRRC37A6P, CEMP1, C6orf163, CDPF1, KCNIP2, IDH2, SLC39A11,
PTGR2, SNORD2, ZNF140, MT-TA, SNORD1C, ZNF587B, PAFAH1B3, SEC22A, MPIG6B, DPH6, PIGB, PGS1, FBXL15, MIR641, MT-TS1, CAPN11, DTWD1, SMG8, PLPP5, TYMP, PSMA3-AS1, CTC1, DEPDC5, MPZ, XYLB,
MIR4315-2, BRIP1, ZNF624, SNORA72, CDH26, AGBL5, ARL15, JPH4, EEF1AKMT2, RTRAF, ARAP1-AS2, MAIP1, QTGAL, SACK1E, UBA5, PCAT6, VPS9D1-AS1, PRPF39, BMS1P4, CCHCR1, GDPD1, ENKD1, FAN1, SPRN, RSPRY1,
LINC00342, ZNF616, MIR4707, NSMCE4A, TEFM, ANKRD36, CAPN3, AVL9, VPS51, SNORA63, EXOSC1, SLC2A12, CHRNA10, FNTB, ARAP1, H1-10-AS1, WHAMM, CIRBP, LINC01431, RPL4, CHKB-CPT1B, EIF4A2, MYBPC2, C11orf65, POLI,
CHURC1-FNTB, HERC2P9, CCDC191, ASB16-AS1, MT-ND5, METAP1D, POLR1HASP, FAM204A, PYCR1, CFAP70, WDHD1, DCXR, SKP1P2, SFI1, PRR14L, ZNF92, MT-CO1, MPND, GLYR1, SPATA2L, MRPL46, OCIAD1, LOC100507250, ZNF710, ANKDD1A,
UNK, NDUFA6-DT, HEXD, TMEM254, SNORD87, ANAPC11, ZNF761, GARS1, BPHL, PRR19, GET1, VPS8, MIR4746, KLRA1P, AAMDC, ZNF319, PPIF, ATF6B, MIR4749, TMEM107, SDF2L1, ZNF404, PLIN5, NOS3, ACTMAP,
NDUFB8, NOMO3, GUSBP15, ZNF276, PDIA5, IDH1-AS1, ARIH1, LOC100506379, SUMO2, ADCY10, LOC645405, CYTH1, LOC100506753, GOSR1, HPS4, FGFBP3, TMEM94, LOC654841, SNORD45B, BNIP3, MIR4469, ARHGAP19, AEN, ALDH8A1, RAD51L3-RFFL,
ZNF813, CAPS2, CDAN1, P4HA1, ZNF773, ZDHHC6, CCDC159, WASHC2C, HERPUD1, DENND6B, MT-TV, SMG1P3, ZNF267, CYP2D7, ZNF23, SLC25A16, BAX, DYDC2, NEMF, ELL3, PHOSPHO2, TBCC, RHOT1, IFT80, DDTL,
MNAT1, SH3YL1, ADAM1A, FLJ38717, WASHC1, MIR4691, PSMG4, VTI1A, LOC100288637, SECISBP2, IFI27L1, SERPINI1, SAP30BP, NUDT17, MT-TI, NBPF12, SCAND1, SLC35B3, COX7A2L, SNORA75, EBLN2, METTL4, CES3, SUZ12P1, COG1,
DHRS4, PLGRKT, SULT2B1, GCHFR, U2SURP, HCFC1R1, TP53I13, TTC31, VPS4A, NUP85, SCFD2, FLJ45513, ANAPC16, THAP7-AS1, STN1, LOC100505771, NDUFA7, ZNF574, SNORD118, PHKB, C1orf56, FDFT1, SHISAL2B, CDK3, VPS36,
RAC3, ZNF530, FAHD2A, MIR4461, CENPBD1P, SRP14, APRG1, TLNRD1, RPL13P5, EIF2D, CYP2D6, MARCHF1, DDT, DHFR2, ZBTB25, H1-10, LOC100288846, LOC150776, MIR2110, TNFRSF18, DNAJC9-AS1, MED16, C10orf95-AS1, MT-ND6, PDE8A,
PPCDC, TMEM214, NAPB, LRRC28, LRRC27, FDXR, SNORD77, MYH11, ZNF526, TAS2R19, LOC100507053, SLC38A6, MED23, ETAA1, COQ6, RNFT1, MYOM1, GNA13, STARD5, DNAJB7, NSRP1, CCDC175, LPXN, NME9, SMIM8,
SNORA70, PNKP, MRPL58, WDR11, VN1R1, MPV17, ACBD4, CFDP1, SAMD13, MAGOHB, KMT2E-AS1, ATF4, CAAP1, NDUFA3, ZNF84, GTF2A2, DECR1, SLC25A28, FGGY, ODAD1, LINC01144, USP3, LOC100505991, MIR3940, CCDC47,
CARD8, MAP2, IKZF5, SNHG19, SQLE, CHD9, TRIM54, MIOS, ZNF432, DNAI4, MDP1, COMMD4, SERF2, DDX42, P4HB, H3-3A, FAM133B, LDHD, DUS1L, USP30-AS1, LINC01089, CCDC61, ZNF766, FCSK, SMG7-AS1,
SNORA81, LINC00926, GORAB, APOBEC3B, CEP20, HELZ, PIK3IP1, MT-TE, PRKAR1A, UBE2V2, NDUFA6, TEPSIN, JKAMP, INAFM1, NAT9, RAB10, ACYP1, LOC100134368, EMILIN1, EIF2B4, TSTD3P, TCF12, MTG1, ZNF226, B4GALT3,
JPT2, TMEM161B-DT, ZNF845, MIR1248, C2CD5, LIN52, ARSA, FAAP100, LNX1, LOC400927, EYS, SNORA71B, PTPN7, ZNF500, ARHGAP19-SLIT1, PPM1E, RPL32P3, LOC100507002, CYP27A1, HIBADH, CCT6A3P, APBA3, ZNF581, EP400P1, COG4,
NPIPA3, SLC7A11, FOXD2-AS1, CTU2, CDT1, ZSCAN26, SYCE1L, CYP51A1, RAMAC, ECI1, ZNF449, ABCD4, MRPL40, ZNF780A, HSD17B7, ZC3H7A, H3C10, MTHFD1, DEPDC4, PDIA3, TOP6BL, NICN1, FAM161B, MIPEPP3, CD101,
MAPKAPK5-AS1, LOC100288798, PEX2, DNAJC19, ZNF611, ZXDA, MGC15705, TSTD1, NAGA, ENO3, RGL2, PEX6, CSK, RNF115, LINC00467, STRADB, MIR1244-2, TUBGCP5, RNF7, AASDH, ETFA, C4orf33, RMDN3, SFXN2, MPPE1,
TAFAZZIN, GPN1, DEF6, DNAJC4, CYP51A1-AS1, CELF3, PCLAF, MT-TS2, APOBEC3A, PATL2, CACNB2, DUT, POFUT3, SMDT1, TMEM242, SNHG16, ZNF575, TTLL1, MTMR10, KPNA5, PCGF6, JMJD7-PLA2G4B, THOC1, IL4I1, DYNLL2,
DLG5-AS1, MT-TL1, IFT74, LOC100288162, EPN3, VPS54, THOC6, ECT2L, PARL, CEP70, MAPK14, CATSPERD, ZKSCAN3, GRB2, TPGS1, LOC100289511, SYT2, PRR13, GNPTAB, ADPGK, C10orf95, TRIM52-AS1, CHMP2A, LOC100132731, AAGAB,
PGAP1, NIT1, EIF2AK3, IMP3, SNHG20, CYTH2, JMJD6, LOC283922, SPAG4, H3C2, CENPM, TIPIN, C15orf40, HADHA, MYC, FANCA, MYO15A, DUSP18, FBXL14, HNRNPF, RECQL5, PRPSAP1, MYH7B, RMI2, ARF6,
MRNIP, NUP62, SNORD139, PPP1R2B, HS1BP3, KCTD2, PIGQ, MGST3, SUMO1P3, MIR1307, YJU2, ATRAID, CTSW, ZNF419, MIR4712, CYP3A7, SNORA8, ZBTB45, PPM1D, CLCC1, ULK3, DCLRE1A, MYDGF, PSMD6-AS2, CLK3,
RSAD1, NDE1, ZSCAN2, PTPN9, ZNF8, GRAMD1C, LOC284009, LOC100506679, MPLKIP, GNPAT, SNRNP27, JMJD7, SMC5-DT, EFCAB7, DOP1A, ACAD9, CYB5R5, TTLL3, TMEM254-AS1, MT-TL2, ITGAL, GOT1, OTUD3, SLC25A1, LOC100507501,
TNKS2, PPP3CB, SRSF5, ARG2, TCHP, DGCR2, MRPL38, ZNF37BP, SRRM5, ERO1A, RAD51-AS1, AGAP6, NDUFV2, FAHD1, MIR17HG, LOC100293704, HGS, TMEM39A, SLC11A1, STAR, TRAPPC6A, ZNF701, MIX23, GTPBP1, ZNF274,
LOC100287049, DNASE1L1, MTRNR2L2, MSH5, PAM16, MT-TF, TPT1-AS1, POLE2, LOC100128105, LTB, STPG3-AS1, LBR, FKBP3, VPS29, LNPK, CASS4, INO80, PSMC1, TUBGCP6, S100A1, MIR3934, RFFL, RPS28, TIMM9, ZBTB41,
ANKRD36C, TULP3, TNFSF13, DNAJC17, SELENOS, N4BP1, RPL36AL, ATXN10, ADIPOR2, MARCHF5, LOC100289361, ANXA9, NOTCH4, NDST2, SESN2, MRPS16, ADPGK-AS1, REX1BD, NEMP2, SNORD45C, DGCR6L, TRIP4, AKTIP, OXLD1, NDUFC1,
PARP16, CDR2, EXD3, LOC652276, LOC100506804, ZNF70, PET100, LOC100506321, RBM45, TATDN3, ASF1A, POU5F1, SNORA53, CALML4, C14orf93, SPATA1, ZFYVE19, PHLDB3, ANKRD36B, BMS1P20, RGL4, WDR31, LDB1, SNORA1, SKA2,
CAB39L, TBL3, MIR3064, TMEM170A, STARD10, FBXO3, DZIP3, SLC7A11-AS1, ZFPL1, OST4, TOLLIP-DT, ARHGAP27P1, ATP6AP1L, MCRIP1, SLC35E2A, ACOX1, ITFG1, ARHGAP11B, GUSBP11, LRTM3, MIF-AS1, PSKH1, ARID4A, TBX6, PTRH2,
ARFGAP2, RPN1, MIR1282, ZNF576, CUTA, ZNF76, DHRS12, ZNF333, SERPINE3, MIF, SLC4A5, CCNL1, NHLRC2, SDCCAG8
